ZNF91 (zinc finger protein 91)
Homo sapiens, ChEA3 tissue library, osteoblast

Content: genes co-expressed with the factor in samples of this tissue

Co-expressed genes (300):
SNX13, DENND4A, TMEM106B, CPLANE1, DMXL1, BLTP1, ATM, RIMKLBP2, BRWD1, N4BP2L2, RB1CC1, FRS2, DST, ZNF808, ANKRD36, RBMS3, ZNF638, PHC3, FBXL4, APPBP2, ZNF708, ZBTB37, ARIH1, HELZ, DENND4C,
PCMTD1, SCYL3, ZNF652, TTC34, FBXO25, UBN2, XRN1, PARGP1, ZNF780B, TBL1XR1, LRIG2, ACAP2, SHPRH, BAZ2B, RC3H1, TCP11L2, KMT2C, JMY, PFN1P2, PTEN, ARHGAP12, RP11-274B21.1, FBXL20, SLC30A7, MBD5,
TTBK2, KCTD18, SPG11, INO80D, VPS50, EPS15, DOP1A, RAB11FIP1P1, AGGF1, HIPK3, VPS13B, ZBTB20, ADGB, ZMYM2, ZNF529, RP11-1023L17.1, CREBRF, KANSL1L, ANKRD36B, CARF, ZNF836, RALGAPA1, JMJD1C, USP34, TRPM7,
ZYG11B, MKLN1, VPS13D, SLC49A4, MIER1, ATL3, ZNF570, PTPN4, ZC3H11A, EFCAB6, ZNF264, TOGARAM1, CDK13, ATF2, WDFY3, RESF1, SETX, CHIC1, ZNF717, GCSAML, BRAF, ANKRD36C, CLIP4, TBC1D12, VPS13C,
USP9X, EPC1, TRIM13, TULP4, RP11-317B17.4, TIGD1, ANKIB1, WASHC4, TECRL, ZNF292, PIAS2, BCLAF3, ZNF436, ANGEL2, HMBOX1, BRD10, ATG2B, ZNF148, ABHD18, ZBED6, LRBA, KRIT1, CEP85L, KIF27, TBCK,
ANKAR, ZBTB44, AGO3, SNX14, CACUL1, BICC1, RP11-792A8.3, MPDZ, UBR2, MLH3, FBXW7, FMO5, AC000367.1, ZBTB1, RPS4XP5, VWA8, NHLRC2, LNPEP, CLEC4E, TDRD3, DCDC2B, DDHD1, ZNF573, VCPIP1, HERC1,
VPS8, POFUT3, CFL1P1, VMP1, RP11-484L7.2, TBC1D32, TRIM33, KLHL24, DPY19L1P1, AP000769.1, ZNF417, BIRC6, HECA, ZNF33A, AKAP9, CYP46A1, BMPR1A, ZNF800, TMEM67, ZNF737, EXOC4, KIAA0825, HECTD1, SAMTOR, ZNF624,
ANKRD10, ICA1L, ZSCAN23, RO60, ATG14, RUFY3, DYRK1A, NCOA2, SCAI, UBE2Q2P1, UBE4A, ZNF782, AC092881.1, ZNF776, ELK4, CENPC, MON2, DSE, TMEM135, MACF1, FABP2, CHD9, SYDE2, HAPSTR1, GOLM2,
ATP5PDP4, SBF2, ERCC6L2, SERAC1, PCNX2, ZFYVE9, DDX18P1, LRP2BP, SHOC1, BTBD8, NF1, GDAP2, ZNF141, ZBTB41, TNKS, DENND1B, CTBP2P8, ZNF484, ERBIN, PEX1, ZFP14, UBR5, CD160, RCOR3, ZNF772,
S100PBP, RUFY2, PRKCI, TTN, STX17, LRCH3, FGF14, USF3, CSPG4P11, GCC2, GOLGA2P11, ZNF510, B4GALNT2, CAPN7, ZNF490, ZFX, ANKRD44, SMG1P1, FAM185A, DENND2C, HSPE1P26, FAM151B, TTC39B, NBAS, SLC16A4,
RP11-453N18.1, BCAS3, GPATCH2L, TOR1AIP2, DSEL, RAB33B, PABPC1P11, ANKRD26, SPATA31G1, ZNF451, DNAJC13, ZNF805, DPYSL2, BMS1P2, B3GAT1, CCDC144CP, HSPD1P11, LCA5, ZNF606, DNAH1, MIB1, MED13, ABCA7, CEP162, TRPS1,
PIK3C2A, ATOSA, MYO9A, GGNBP1, TRPC1, HYCC2, REST, RP11-157K17.5, ANKRD20A19P, VGLL3, LONP2, UBXN2B, PAPOLG, CEP350, BCKDHB, ZNF236, ZNF333, PPP1R2, PALS2, ZNF426, FBXO3, CATSPERT, CCDC171, MARCKS, ZXDB
